jun
Homo sapiens, Harmonizome dataset GeneRIF Biological Term Annotations

jun proto-oncogene. This gene is the putative transforming gene of avian sarcoma virus 17. It encodes a protein which is highly similar to the viral protein, and which interacts directly with specific target DNA sequences to regulate gene expression. This gene is intronless and is mapped to 1p32-p31, a chromosomal region involved in both translocations and deletions in human malignancies. [provided by RefSeq, Jul 2008] (NCBI Entrez Gene Database, 3725)

Set type: biological term
Association: gene-biological term associations from literature-supported statements describing functions of genes
Measurement: association by literature curation

Genes (64):
- AFF2 (ALF transcription elongation factor 2)
- APOM (apolipoprotein M)
- BSG (basigin (Ok blood group))
- CCL3 (C-C motif chemokine ligand 3)
- CCL4 (C-C motif chemokine ligand 4)
- CD40LG (CD40 ligand)
- CD86 (CD86 molecule)
- CDCA4 (cell division cycle associated 4)
- CDKN1A (cyclin dependent kinase inhibitor 1A)
- CDKN1B (cyclin dependent kinase inhibitor 1B)
- CGA (glycoprotein hormones, alpha polypeptide)
- CLN3 (CLN3 lysosomal/endosomal transmembrane protein, battenin)
- COPS5 (COP9 signalosome subunit 5)
- CREB1 (cAMP responsive element binding protein 1)
- CREBBP (CREB binding lysine acetyltransferase)
- CTNNB1 (catenin beta 1)
- CUL4B (cullin 4B)
- CYSLTR1 (cysteinyl leukotriene receptor 1)
- EDN1 (endothelin 1)
- EGFR (epidermal growth factor receptor)
- EGR1 (early growth response 1)
- ERG (ETS transcription factor ERG)
- ESR1 (estrogen receptor 1)
- FANK1 (fibronectin type III and ankyrin repeat domains 1)
- FN1 (fibronectin 1)
- FOS (Fos proto-oncogene, AP-1 transcription factor subunit)
- FOSB (FosB proto-oncogene, AP-1 transcription factor subunit)
- GC (GC vitamin D binding protein)
- GLI1 (GLI family zinc finger 1)
- HBG1 (hemoglobin subunit gamma 1)
- HBZ (hemoglobin subunit zeta)
- HLX (H2.0 like homeobox)
- HNF1A (HNF1 homeobox A)
- HSF1 (heat shock transcription factor 1)
- IGF1 (insulin like growth factor 1)
- IGF2 (insulin like growth factor 2)
- ITCH (itchy E3 ubiquitin protein ligase)
- ITGAV (integrin subunit alpha V)
- JUN (Jun proto-oncogene, AP-1 transcription factor subunit)
- JUNB (JunB proto-oncogene, AP-1 transcription factor subunit)
- JUND (JunD proto-oncogene, AP-1 transcription factor subunit)
- LEF1 (lymphoid enhancer binding factor 1)
- LEP (leptin)
- MAP2K1 (mitogen-activated protein kinase kinase 1)
- MAP2K4 (mitogen-activated protein kinase kinase 4)
- MAP3K5 (mitogen-activated protein kinase kinase kinase 5)
- MAPK14 (mitogen-activated protein kinase 14)
- MAPK8 (mitogen-activated protein kinase 8)
- MAPK9 (mitogen-activated protein kinase 9)
- MAPKAP1 (MAPK associated protein 1)
- MCL1 (MCL1 apoptosis regulator, BCL2 family member)
- MED23 (mediator complex subunit 23)
- MYC (MYC proto-oncogene, bHLH transcription factor)
- NPM1 (nucleophosmin 1)
- PGR (progesterone receptor)
- RAF1 (Raf-1 proto-oncogene, serine/threonine kinase)
- SHH (sonic hedgehog signaling molecule)
- TNF (tumor necrosis factor)
- TNFRSF14 (TNF receptor superfamily member 14)
- TNFSF10 (TNF superfamily member 10)
- TP53BP1 (tumor protein p53 binding protein 1)
- VEGFA (vascular endothelial growth factor A)
- VIPR2 (vasoactive intestinal peptide receptor 2)
- ZDHHC17 (zDHHC palmitoyltransferase 17)
